Transcription factor: ZBTB40 (zinc finger and BTB domain containing 40)
Species: Homo sapiens
Database: ChEA3 tissue library, adipose
Content: genes co-expressed with the factor in samples of this tissue

Co-expressed genes (300):
RGL4, TEP1, DDX17, TARBP1, HPS4, OGT, AGO4, ZKSCAN8, INPP4A, SETDB1, FNBP4, NOP9, BTAF1, HEATR5B, NR2C2, WDR91, ZNF75D, ATXN1L, ATG2B, ZNF514, FOXJ3, CARF, SFPQ, RP11-632K20.7, PIKFYVE,
RBM5, NLRP1, ZNF767P, DENND11, INTS3, GON4L, SUGP2, ZC3H11A, ENOSF1, CELF1, ZNF274, PCYT1A, SP1, SECISBP2, SF3B1, ZNF224, HP1BP3, YTHDC2, SLC23A2, WDR37, TSSK4, NKTR, IKBKB, ADAR, RGPD6,
MYSM1, PPP6R3, AGTPBP1, PAN2, STAG3L5P, DMTF1, ALG13, SPATA13, WASH5P, MTMR3, ZNF621, RRN3P1, RP11-488L18.4, AP000347.2, ZNF736, CEP95, PAG1, ZNF776, SLF2, ZNF33A, CYLD, ITSN2, GOLGA8A, SLC9A8, LINS1,
PTGR3, PROX2, ESYT2, GSAP, RETREG3, CICP14, GOLGA8B, DYRK1A, ZNF841, TRAF1, ZBTB44, STARD9, KDM3B, GAB3, SPRY3, DGKE, CXorf38, ZNF418, PATL2, AC024560.3, DICER1, MTMR4, SNRNP200, PEX1, WSB1,
GIT2, KHNYN, CASP8, FZD4, ERV3-1, LAMA3, EZH1, ASXL1, ZNF160, RELCH, LAMA4, MCC, PDCD6IP, ENTPD4, ZNF700, ZNF655, FYRD1, ZDHHC17, MGAT4A, HERC2P2, XPO4, MAP3K2, WDR73, PTAR1, RAB11FIP1P1,
BAZ2A, MFSD8, CCDC66, WDR11, BLTP2, GNS, ZMYND8, RFX3, ZNF117, KDM7A, DCAF8, ANGEL2, CH17-472G23.4, GPRASP1, KDM3A, STAG3, CCNT2, HNRNPH1, PRPF3, PRDM10, ZNF275, ZBTB43, TASOR, PNISR, ALPK1,
RNPC3, BICRAL, TANC1, RESF1, UVSSA, ZMAT1, SETD7, MED28, ARHGEF7, TTLL3, ABCC5, U2SURP, KLHL3, DNAAF9, SENP6, ARHGAP19, MED13L, SCAF11, PPP4R1L, ZMYM6, TMED8, PIGG, ATG14, RIMKLB, CLEC2D,
CPSF6, NLRC5, KIDINS220, ZNF266, KDM4C, CCDC39, TTC17, TMEM168, ZXDC, TNRC6A, UBAP1L, HECA, SPG11, SASH1, TMEM63A, N4BP2L2, AVL9, KIF13A, XRN1, MKLN1, EML4, ADAT2, ZNF84, LAX1, SPAG9,
ZNF587, ZNF441, INTS2, PLEKHH2, STAT5B, PCGF3, ZFYVE26, NUP50, PIP4K2B, TRIM66, SRSF11, KIAA1671, DMAC2L, LUC7L2, KLHL36, ARHGAP21, CCT6A3P, NCBP3, DIP2B, GATAD1, ZNF789, LRIG2, ATP2B4, ZNF24, SETX,
MSS51, REV1, RASA2, SYNJ1, TENM1, KANSL3, GTF2I, RP11-536L3.4, ELK4, ABLIM1, ZDHHC21, RP11-544M22.13, TGOLN2, EEF2K, NOD1, LONP2, VPS39, LY75, OGA, WDR27, TRAPPC10, ZSCAN25, POLK, SUN1, DIP2A,
CNTRL, IRAK4, ITFG2, SEPSECS, ATP9A, MCM3AP, FKBP15, RBM26, CYP2R1, GOLGA6L5P, EPS8, RP11-568K15.1, PLEKHM3, MBTD1, RALGAPB, LRCH1, STAG3L3, AP1G1, LIMA1, NFRKB, PAXBP1, USPL1, RNASEL, TSPAN14, SPTAN1,
PIK3C2A, AHCTF1, UBR5, CNTNAP3B, BBIP1, ETS1, SLC5A3, ADGRF5, KANSL1L, PRDM15, KIAA1143, TRAK1, JMJD7-PLA2G4B, BTN3A1, ABCA5, RBL2, PHC1, ZNF783, JAK1, DPY19L2P1, CEP68, RIPK1, UACA, KLF8, ZNF107
